Organism: Homo sapiens
Source: Harmonizome dataset GeneRIF Biological Term Annotations
Set type: biological term
Association: gene-biological term associations from literature-supported statements describing functions of genes
Measurement: association by literature curation

Genes (9):
- ACE (angiotensin I converting enzyme)
- CYP3A4 (cytochrome P450 family 3 subfamily A member 4)
- CYP3A5 (cytochrome P450 family 3 subfamily A member 5)
- EPO (erythropoietin)
- IGF1 (insulin like growth factor 1)
- NPPB (natriuretic peptide B)
- TPMT (thiopurine S-methyltransferase)
- TPSAB1 (tryptase alpha/beta 1)
- VEGFA (vascular endothelial growth factor A)

Gene set: hematocrit
The volume of packed RED BLOOD CELLS in a blood specimen. The volume is measured by centrifugation in a tube with graduated markings, or with automated blood cell counters. It is an indicator of erythrocyte status in disease. For example, ANEMIA shows a low value; POLYCYTHEMIA, a high value. (Experimental Factor Ontology, EFO_0004348)
